# PMC10330983-ab-22-0432-Supplementary-Table-9.pdf-200-PRKG1 PRKG1

Organism: Homo sapiens
Source: Enrichr library Rummagene kinases
Set type: gene sets mined from supplementary tables of open-access papers
Resource: https://rummagene.com/

Genes (15):
- PROC (protein C, inactivator of coagulation factors Va and VIIIa)
- PTPRM (protein tyrosine phosphatase receptor type M)
- PTPRD (protein tyrosine phosphatase receptor type D)
- PRSS38 (serine protease 38)
- PTPRZ1 (protein tyrosine phosphatase receptor type Z1)
- PRKG1 (protein kinase cGMP-dependent 1)
- PTGIS (prostaglandin I2 synthase)
- PRMT2 (protein arginine methyltransferase 2)
- PWWP3B (PWWP domain containing 3B)
- PUM2 (pumilio RNA binding family member 2)
- PTPN11 (protein tyrosine phosphatase non-receptor type 11)
- PTPN3 (protein tyrosine phosphatase non-receptor type 3)
- PTGFR (prostaglandin F receptor)
- PRPS2 (phosphoribosyl pyrophosphate synthetase 2)
- PSAT1 (phosphoserine aminotransferase 1)

Study: PMC10330983
